kinase binding
Mus musculus, Gene Ontology annotations

Binding to a kinase, any enzyme that catalyzes the transfer of a phosphate group.

Identifier: GO:0019900
Parent terms: is a enzyme binding
Child terms with annotated genes: protein kinase binding (812); phosphatidylinositol 3-kinase catalytic subunit binding (3)
Aspect: molecular function
Further genes annotated only to more specific terms: 776
Evidence codes: IBA biological aspect of ancestor; IDA direct assay; IEA electronic annotation; IPI physical interaction; ISO sequence orthology; ISS sequence or structural similarity

Genes annotated directly (38):
- Plg (plasminogen): enables, IPI with UniProtKB:Q04LZ5 PMID:24196407; ISO
- Parp8 (poly (ADP-ribose) polymerase family, member 8): enables, IBA
- Rasgrp3 (RAS, guanyl releasing protein 3): enables, IPI with Dgki (has input Dgki) PMID:15894621
- Trip6 (thyroid hormone receptor interactor 6): enables, ISS; IEA; ISO
- Jakmip2 (janus kinase and microtubule interacting protein 2): enables, IEA
- Parp6 (poly (ADP-ribose) polymerase family, member 6): enables, IBA
- Cebpb (CCAAT/enhancer binding protein beta): enables, IPI with Rps6ka1 PMID:10635333
- Tax1bp1 (Tax1 (human T cell leukemia virus type I) binding protein 1): enables, IPI with Ripk1 PMID:18246070
- Sgo1 (shugoshin 1): enables, IEA; ISO PMID:18331714
- Midn (midnolin): enables, ISO PMID:24187134
- Dlg1 (discs large MAGUK scaffold protein 1): enables, IEA; ISO PMID:21119615
- Jakmip1 (janus kinase and microtubule interacting protein 1): enables, IEA
- Igsf9b (immunoglobulin superfamily, member 9B): enables, IDA PMID:23751499
- Per1 (period circadian clock 1): enables, IPI with Csnk1e PMID:14701732; IEA; ISO
- Ptpn22 (protein tyrosine phosphatase, non-receptor type 22 (lymphoid)): enables, IPI with UniProtKB:P32577 PMID:8890164
- Ubqln1 (ubiquilin 1): enables, ISS; IEA; ISO
- Cry1 (cryptochrome circadian regulator 1): enables, IPI with Prkdc PMID:24158435
- Chp1 (calcineurin-like EF hand protein 1): enables, ISS; ISO
- Mob1b (MOB kinase activator 1B): enables, ISS; ISO
- Tnfaip3 (tumor necrosis factor, alpha-induced protein 3): enables, IDA PMID:18342009
- Cry2 (cryptochrome circadian regulator 2): enables, IPI with Prkdc PMID:24158435
- Cdc37 (cell division cycle 37): enables, IPI with Ulk1 PMID:21855797; IEA; ISO
- Cebpa (CCAAT/enhancer binding protein alpha): enables, IPI with Cdk4 PMID:15107404; IPI with Cdk2 PMID:15107404; IEA; ISO
- Tti1 (TELO2 interacting protein 1): enables, IEA; ISO (has input Ip6k2) PMID:24657168
- Itgb1bp1 (integrin beta 1 binding protein 1): enables, IPI with Rock1 PMID:17654484
- Dlg3 (discs large MAGUK scaffold protein 3): enables, IEA; ISO PMID:21119615
- Per2 (period circadian clock 2): enables, IPI with Csnk1e PMID:14701732; IPI with Csnk1e PMID:21680841; IPI with Csnk1e PMID:24413057; IEA
- Hsp90ab1 (heat shock protein 90 alpha (cytosolic), class B member 1): enables, IPI with Ulk1 PMID:21855797; IEA; ISO
- Per3 (period circadian clock 3): enables, IPI with UniProtKB:P49674 PMID:15917222; IEA
- Jakmip3 (janus kinase and microtubule interacting protein 3): enables, IEA
- Dlg4 (discs large MAGUK scaffold protein 4): enables, IEA; ISO PMID:21119615
- Mob4 (MOB family member 4, phocein): enables, ISS; ISO
- Ap2a2 (adaptor-related protein complex 2, alpha 2 subunit): enables, IPI with UniProtKB:Q16760 PMID:17880279
- Rb1 (RB transcriptional corepressor 1): enables, ISS; IEA; ISO
- Wdcp (WD repeat and coiled coil containing): enables, IBA; ISO
- Dlg2 (discs large MAGUK scaffold protein 2): enables, IEA; ISO PMID:21119615
- Telo2 (telomere maintenance 2): enables, IEA; ISO (has input Prkdc; has input Atm) PMID:24657168
- Klrk1 (killer cell lectin-like receptor subfamily K, member 1): enables, IPI with UniProtKB:O43914 PMID:15294961

Genes annotated directly: enables, ISO (41):
- Tiam1 (T cell lymphoma invasion and metastasis 1)
- Kif1b (kinesin family member 1B)
- Fcrl5 (Fc receptor-like 5)
- Hpca (hippocalcin)
- Nap1l1 (nucleosome assembly protein 1-like 1)
- Csprs (component of Sp100-rs)
- Chil3 (chitinase-like 3)
- Prkaa1 (protein kinase, AMP-activated, alpha 1 catalytic subunit)
- Chil5 (chitinase-like 5)
- Rab3il1 (RAB3A interacting protein (rabin3)-like 1)
- Foxa2 (forkhead box A2)
- Ttc28 (tetratricopeptide repeat domain 28)
- Chil6 (chitinase-like 6)
- Polr2a (polymerase (RNA) II (DNA directed) polypeptide A)
- Ceacam2 (CEA cell adhesion molecule 2)
- Ceacam1 (CEA cell adhesion molecule 1)
- Opa1 (OPA1, mitochondrial dynamin like GTPase)
- Ldha (lactate dehydrogenase A)
- Pfkfb2 (6-phosphofructo-2-kinase/fructose-2,6-biphosphatase 2)
- Laptm4b (lysosomal-associated protein transmembrane 4B)
- Dgkh (diacylglycerol kinase, eta)
- Itgb1 (integrin beta 1 (fibronectin receptor beta))
- Nol3 (nucleolar protein 3 (apoptosis repressor with CARD domain))
- Rasa1 (RAS p21 protein activator 1)
- Sp100 (nuclear antigen Sp100)
- Vim (vimentin)
- Mycs (myc-like oncogene, s-myc protein)
- Casp1 (caspase 1)
- Slc2a3 (solute carrier family 2 (facilitated glucose transporter), member 3)
- Myom2 (myomesin 2)
- Flna (filamin, alpha)
- Chil4 (chitinase-like 4)
- Prpsap1 (phosphoribosyl pyrophosphate synthetase-associated protein 1)
- Chia1 (chitinase, acidic 1)
- Akap5 (A kinase anchor protein 5)
- Pebp1 (phosphatidylethanolamine binding protein 1)
- Cav1 (caveolin 1, caveolae protein)
- Acaca (acetyl-Coenzyme A carboxylase alpha)
- Fas (Fas cell surface death receptor)
- Rad23a (RAD23 homolog A, nucleotide excision repair protein)
- Pfkfb1 (6-phosphofructo-2-kinase/fructose-2,6-biphosphatase 1)

Genes annotated directly: enables, IEA; ISO (32):
- Ppp2r5a (protein phosphatase 2, regulatory subunit B', alpha)
- Tns2 (tensin 2)
- Pink1 (PTEN induced putative kinase 1)
- Aurkb (aurora kinase B)
- Egfr (epidermal growth factor receptor)
- Cab39 (calcium binding protein 39)
- Dgkq (diacylglycerol kinase, theta)
- Tradd (TNFRSF1A-associated via death domain)
- Dab2ip (disabled 2 interacting protein)
- Strada (STE20-related kinase adaptor alpha)
- Akt1 (Akt serine/threonine kinase 1)
- Pfkm (phosphofructokinase, muscle)
- Park7 (Parkinson disease (autosomal recessive, early onset) 7)
- Bcar3 (breast cancer anti-estrogen resistance 3)
- Stub1 (STIP1 homology and U-Box containing protein 1)
- Mycn (Mycn proto-oncogene, bHLH transcription factor)
- Cd160 (CD160 antigen)
- Dgkd (diacylglycerol kinase, delta)
- Atf5 (activating transcription factor 5)
- Ctnnb1 (catenin beta 1)
- Pip5k1a (phosphatidylinositol-4-phosphate 5-kinase, type 1 alpha)
- Crk (Crk proto-oncogene, adaptor protein)
- Stx1a (syntaxin 1A (brain))
- Cnot9 (CCR4-NOT transcription complex, subunit 9)
- Tollip (toll interacting protein)
- Pfkl (phosphofructokinase, liver, B-type)
- Pde8a (phosphodiesterase 8A)
- Snai1 (snail family zinc finger 1)
- Eif4enif1 (eukaryotic translation initiation factor 4E nuclear import factor 1)
- Eef1a1 (eukaryotic translation elongation factor 1 alpha 1)
- Emp2 (epithelial membrane protein 2)
- Gadd45a (growth arrest and DNA-damage-inducible 45 alpha)

Genes annotated directly: enables, ISO; IEA (11):
Errfi1 Dusp12 Prkn Ldhb Rps3 Slc2a1 Gckr Ntrk1 Gfap Htt Ppp1r9b

Genes annotated directly: enables, IBA; IEA; ISO (6):
Lrrc14, Myom1, Parp16, Sit1, Wwc1, Wwc2
